ZNF143 (zinc finger protein 143)
Homo sapiens, ChEA3 tissue library, liver

Content: genes co-expressed with the factor in samples of this tissue

Co-expressed genes (300):
METTL4, NAE1, ZNF461, ZNF35, IFT57, HSPA4, CCDC138, MTF2, FLACC1, MICAL2, METTL9, MLH1, RNGTT, ZNF221, VRK2, LRRC23, CDKN2AIP, SUSD1, RNF6, AIRIM, DHX40P1, TRIM59, SLU7, FIP1L1, THUMPD2,
INTS9, ZNF430, RPL22L1, PRELID2, NHEJ1, DYM, CCNDBP1, STK31, TARS3, RTCA, CTD-2369P2.10, COP1, COPS2, ARPC4-TTLL3, USP39, TSLIG2, COG2, RAD51C, MYNN, ELP4, CASP3, TRNAU1AP, SPA17, ME2, XKR6,
CEP44, ZNF280B, ZUP1, RIOK2, RP11-762I7.5, EIF1P7, SNURF, STAM, UBA3, SMG8, RBM34, VRK1, ANKRD27, HNRNPLL, SIRAL1, DCLRE1C, CEP83, SKIC3, BNIP3L, ZHX1-C8orf76, ZNF738, INTS8, BBS7, PDE6B, PTPRA,
VBP1, SLC39A10, ZNF2, SLC25A12, ZNF670, EIF4E, TNFAIP8, PIGF, EIF1, TBC1D7, PCYOX1L, CTC-260E6.2, FOCAD, PAPOLG, ZNF426, ZNF14, TBC1D31, AIMP1, ZNF622, HACE1, ARL6IP6, ASZ1, ZNF250, SBNO1, TOE1,
RP11-14J7.1, STAP1, RP11-366N18.5, H2ACP1, ZNF184, CETN3, CNOT8, RP11-286B5.1, STARD3NL, OR10R3P, RP11-683L23.6, BORA, AF254982.2, RP11-12D5.6, RP11-983C2.1, FERRY3, RP13-483F6.2, RP11-356K22.1, HSF2, RP11-427G18.1, CHURC1-FNTB, RP11-492L8.1, USP17L5, RP11-1360M22.10, CTNNAL1,
RP11-417D4.1, RP4-800O15.3, ZNF567, USP17L27, USP17L28, USP17L29, USP17L30, AP3B1, AP001506.1, AC006335.10, RP11-212D3.2, RP5-1004I9.2, AL645922.1, CR753845.1, RP11-363E6.1, RP11-983G14.2, RP11-321E2.11, IGLVV-66, ZNF285, RP11-386D6.3, RP11-481A20.8, ABC9-43961700F1.1, AC004866.1, AC005042.1, AC006133.3,
AC006499.9, AC007322.5, AC008622.1, AC008641.1, AC009121.1, LINC03052, AC010086.5, AC010154.2, AC010518.3, AC011380.1, AC012363.1, AC015818.6, AC016734.1, AC018902.1, AC022210.1, AC023274.4, AC026449.1, AC027124.3, AC055866.1, AC063956.1, AC063956.2, AC069157.1, AC069499.1, AC073130.2, AC091304.1,
AC098784.1, AC104581.1, AC105009.1, AC107399.1, AC126407.1, AC137675.1, AF196972.10, AL049872.1, AL135842.1, AL138751.1, AL158839.1, AL162426.1, AL356135.1, AP001888.1, BPY2DP, CDY11P, CDY12P, CDY13P, CDY14P, CDY17P, CDY23P, CDY2B, CDY3P, CDY5P, CDY8P,
CDY9P, CH17-184J24.2, CH17-184J24.3, CH17-184J24.4, CH17-184J24.5, CH17-220P3.1, CH17-220P3.2, CH17-220P3.3, CH17-223I5.10, CH17-223I5.7, CHEK2P4, COTL1P2, CR759815.1, CR847794.1, CT476828.15, CT476828.7, CT476828.8, CTD-2031P19.4, CTD-2526L21.2, CTD-3093M3.1, CTD-3216D2.4, DASS-23B5.2, DASS-397D15.5, DEFB108A, DEFB114,
DLGAP5P1, DNAJC19P2, DNAJC19P3, DUX4L1, DUX4L2, DUX4L21, DUX4L3, DUX4L5, DUX4L6, FABP5P13, FAM90A22, FCF1P9, GU182339.6, GU182343.5, GU182353.5, GU182354.3, GU182354.5, GU182355.5, GU182358.3, HCG19P, HLA-N, HSFY6P, HSFY7P, HSFY8P, IGHD1-1,
IGHD1-14, IGHD1-20, IGHD1-26, IGHD1-7, IGHD1OR15-1A, IGHD1OR15-1B, IGHD2-21, IGHD2OR15-2A, IGHD2OR15-2B, IGHD3OR15-3A, IGHD3OR15-3B, IGHD4-11, IGHD4-17, IGHD4-23, IGHD4-4, IGHD4OR15-4A, IGHD4OR15-4B, IGHD5-12, IGHD5-18, IGHD5-24, IGHD5-5, IGHD5OR15-5A, IGHD5OR15-5B, IGHD6-13, IGHD6-19,
IGHD6-25, IGHD6-6, IGHD7-27, IGHV1OR16-2, IGHVII-15-1, IGHVII-62-1, IGHVII-65-1, IGHVIII-22-2, IGHVIII-5-1, IGHVIII-67-2, IGKV2D-19, IGKV2D-36, IGKV3D-34, IGLV3-31, IGLVI-42, IGLVVII-41-1, KB-1582A10.2, KRT18P53, KRTAP9-10P, KSR1P1, LL22NC03-23C6.15, MICG, MRPS16P3, MTCO1P56, MTCO2P3
